Gene set: perinuclear endoplasmic reticulum
Species: Homo sapiens
Database: Harmonizome dataset COMPARTMENTS Text-mining Protein Localization Evidence Scores
Description: The portion of endoplasmic reticulum, the intracellular network of tubules and cisternae, that occurs near the nucleus. The lumen of the perinuclear endoplasmic reticulum is contiguous with the nuclear envelope lumen (also called perinuclear space), the region between the inner and outer nuclear membranes. (Gene Ontology, GO_0097038)
Set type: cellular component
Association: protein-cellular component associations from automated text-mining of biomedical literature
Measurement: association by text-mining

Genes (42):
- POLR3GL (RNA polymerase III subunit GL)
- SNTG1 (syntrophin gamma 1)
- PPBPP1 (pro-platelet basic protein pseudogene 1)
- AMFR (autocrine motility factor receptor)
- DIAPH1 (diaphanous related formin 1)
- RER1 (retention in endoplasmic reticulum sorting receptor 1)
- CANX (calnexin)
- GJA8 (gap junction protein alpha 8)
- FER (FER tyrosine kinase)
- ITPR3 (inositol 1,4,5-trisphosphate receptor type 3)
- ITPR1 (inositol 1,4,5-trisphosphate receptor type 1)
- DGAT1 (diacylglycerol O-acyltransferase 1)
- UGT1A6 (UDP glucuronosyltransferase family 1 member A6)
- UGCG (UDP-glucose ceramide glucosyltransferase)
- GPER1 (G protein-coupled estrogen receptor 1)
- PLA2G4C (phospholipase A2 group IVC)
- FLT3 (fms related receptor tyrosine kinase 3)
- NCSTN (nicastrin)
- ABCC2 (ATP binding cassette subfamily C member 2)
- SDC4 (syndecan 4)
- PABPC1 (poly(A) binding protein cytoplasmic 1)
- RAB1A (RAB1A, member RAS oncogene family)
- PLA2G4A (phospholipase A2 group IVA)
- UGT1A1 (UDP glucuronosyltransferase family 1 member A1)
- GPI (glucose-6-phosphate isomerase)
- PTGS1 (prostaglandin-endoperoxide synthase 1)
- DDX19B (DEAD-box helicase 19B)
- KAT5 (lysine acetyltransferase 5)
- G6PC1 (glucose-6-phosphatase catalytic subunit 1)
- CDC20 (cell division cycle 20)
- ATF4 (activating transcription factor 4)
- PPBP (pro-platelet basic protein)
- ANPEP (alanyl aminopeptidase, membrane)
- FMN1 (formin 1)
- ARF1 (ARF GTPase 1)
- ATF6 (activating transcription factor 6)
- BMP4 (bone morphogenetic protein 4)
- ERN1 (endoplasmic reticulum to nucleus signaling 1)
- PSEN1 (presenilin 1)
- XBP1 (X-box binding protein 1)
- CASR (calcium sensing receptor)
- VIP (vasoactive intestinal peptide)
